# RD

Organism: Homo sapiens
Source: Harmonizome dataset COSMIC Cell Line Gene Mutation Profiles
Set type: cell line
Association: gene-cell line associations by mutation of gene in cell line
Measurement: gene mutation by data aggregation

Genes (374):
TTC13 CLEC12B KLHL38 AKAP13 LILRA5 OR1N2 SPATA31D1 EGF RPL10L CLSTN2 FLG CTAG2 RUSC2 KDM2B SPATA31A6 TTN SYT10 GRHPR NCAPD3 JAKMIP1 NBN SLC12A7 CHD6 ZIK1 CENPS
CENPU RTL9 STAT5A MERTK ENTHD1 TTC3 MUC16 UBR4 FBN2 NRXN1 HYDIN ZFHX4 CACNA1H TP53BP1 LRFN1 SYNC CACNA2D4 GRB14 GDAP2 KRT35 RAD21L1 SLC18A1 LUZP2 TBR1 CNTN4
VWA5B1 FLNC SULT6B1 CA10 TIMELESS SYT5 MLH1 TCTN2 GGA1 RHPN1 EPHA6 CILP MIB2 WDR55 RLN2 FCGBP KRT37 SCAND3 PARD3B BUB1B CBLL2 BMP1 SLMAP MNDA GIGYF2
PYGL RPRD2 SYNE3 OTX1 HLA-B NEK1 ITPRID1 SPATA31D4 RELN ISG15 ZNF616 PRIMPOL PKHD1 MROH2A FAM178B CELSR1 PAX8 H3C3 MEF2A AMOTL1 SVEP1 CSPG5 EDEM2 LLGL2 CCT2
MUC5B KCNH8 MORC3 FHOD1 NCCRP1 KLHDC8A TEX15 SYT4 NTMT1 KIF19 DNAH7 NRAS FAM162B ZNF638 WDFY4 POP1 HAND1 FYB1 ADCY8 DAPK1 METTL18 ITGA8 CEP128 ASPM ZNF714
PEG10 HOMEZ SLC35A5 ARHGAP45 MYCBPAP ERP27 PLXNA1 MUC20 WSCD1 MRTFA HNRNPCL1 THSD7A MYH3 DHX36 PRAMEF7 NEMF GJD2 PDE11A SFRP1 ATP5ME PRKAA1 SIGLEC14 ATAD2 SRRM1 PDE4D
DIS3 KMO SACK1D CORT NANOGP1 PRKN SOWAHB TTYH2 KIAA0319 GAPVD1 S1PR1 DRD4 IQSEC1 ANKRD36 EXO1 RNF2 SYT6 CLCN2 TCF7L2 HNF1A RGS22 LAX1 FCER2 TANC2 CABIN1
RIPK4 SEC31A SCUBE1 NEIL2 PDE10A ZBTB21 OSMR NOMO1 RNF6 OIT3 POM121 FOXP1 AMZ1 IMPA1 KIAA1671 CRISPLD2 MARK4 OR10AG1 ETV4 DEFA5 OAS1 PIDD1 ANO7 TNKS COL4A4
DLG1 KRT16 TOX CSMD2 CFAP65 ABCA4 TENM4 TRPM3 BDP1 H3-4 ASTN1 MYOCD SMARCB1 CLPB KRTAP19-2 ZFP90 EFCAB5 LRP2 ZNF121 ARHGEF5 ZNF788P SLC17A9 SMG7 GRIP1 ANXA1
CNOT3 CLPS NSUN6 AZU1 CCR7 PNPLA6 CHD2 TGS1 GREB1 FLG2 RFX7 DOCK4 ZKSCAN1 RAB3D TUBA3D PHKG1 LDLR ARRDC3 ZNF717 LARP1 THBS2 PTH2R CLUH TDRD9 MYT1
SLC4A11 ZNF676 UTRN CNR2 DMBT1 LYST BBS7 COL4A3 CENPN ITIH4 CSDE1 PLXNC1 LRRTM1 TP53 ACSS1 GSE1 LY86 TMEM131L NPAS3 CENPQ UPF2 NXF1 TRIM60 ZNF248 INTS10
ZNF550 LGSN SEL1L3 VCX3B MYO7A ZNF625 PTCD3 MUSK PDLIM1 SLC5A8 SLFN5 PIGO LCA10 ABCA2 GRXCR1 MACROH2A2 SLC24A4 MACF1 PIWIL3 SCN1A DNAJC5 ADAMTSL4 STOM RCBTB2 SS18L1
MKKS MAP3K19 USP31 DNAH14 KPNA6 JCAD SPARCL1 PBX3 NAV3 GOLGA8IP TOPBP1 LZTS2 NF1 NPSR1 OR5F1 JARID2 USP16 TMEM177 SFT2D3 NIT1 DNAJB6 PRAMEF1 C6 TTBK1 ZMYM1
MKLN1 NFIX NFASC PXDN ADARB2 PRR5-ARHGAP8 OR7C2 CLCNKB FGL1 AKAP9 CHRNA2 TRIM33 DIP2C DOCK2 ITIH3 TMED4 GPX3 ZNF423 RAPGEF6 QRFPR UCHL5 CHL1 STK11IP CRTC1 SLX4
CEACAM16 TULP4 KCNQ2 ARHGAP8 TAS2R5 MMP7 ILDR1 MUC5AC PRKCG EP400 TNRC6B PHYHIPL DRD5 FAT2 DDX60L WIPF1 ZDBF2 ABCB8 ATRNL1 GLYAT MAP4K4 MMP27 COL9A3 VPS50
